Organism: Homo sapiens
Source: Harmonizome dataset DisGeNET Gene-Phenotype Associations
Set type: phenotype
Association: gene-phenotype associations curated from genetic association studies
Measurement: genetic association by data aggregation from genome-wide association and other genetic association studies

Genes (614):
HGSNAT PRKAA1 GLUD1 NPHS1 ANTXR2 NTS GPT TYMS CD40LG NT5C1A EDNRB S100A12 SYP PINK1 ADAM10 ACADM IGLL1 SETD1A LANCL1 LYST IFNGR1 TNFRSF11B PRKAB1 PARK7 ABO
CD69 USE1 IKZF1 OXA1L HSD3B7 IL2RB GDE1 AIRE DHFR MYO5B SLC10A2 AVPR2 IL2 SARS2 PTCRA GNAS SKIC2 ACTB HMGCL TGM2 CLDN15 CD14 CYP2A6 CYP1A2 MAMLD1
CPB1 GLB1 IL33 PTGES3 RRAS NEUROG3 SCNN1B FGF19 KRT8 SH2D3C MARCHF1 KCNH1 AK2 SDCBP2 MYD88 CXCL8 CNTN3 SAR1B MRGPRX1 CLDN2 NCF4 SLC26A3 HTR4 HADH HNF1A
JPT1 CDKN2A MPHOSPH6 PGLYRP1 SLC12A3 C1R DES ABCC8 ADCY6 RGN CDKN2B MPZ FBXO3 MT-CO2 NCAM1 GUSB ABL1 DSP GUCY2C NOD2 SERPING1 SST IL2RG SELENBP1 SERPINB2
HLA-DQB1 MTHFR FBXW10 SLC12A4 ERBB3 TNFRSF13C DGAT1 RECQL4 ACAT1 TOP1 RAG2 SARS1 TMPRSS15 IRAK1 NRTN TNFRSF1A THBS1 PDCD1 KLB KDR CAV2 SLC12A1 AQP8 ABCC2 EDN3
CDT1 ARMH1 BCHE UGT1A1 ABCB4 KLK4 NBEAL1 OPRK1 RAN ACAD8 HLA-DQA1 SCN11A CXCL11 PYY ADRM1 RRM2B CDK5R1 CD79B KCNQ5 GCG HIF1A AQP5 ZAP70 AKT1 CYP7B1
RAG1 NAPSA NAGLU ACOT8 ERBB2 CFTR ATP12A BRS3 UGT1A4 NMNAT1 TM7SF2 PIK3CD KLHL1 TSPAN2 RNF2 KCNJ1 CR2 PER2 EPB41L4B ALG3 TAB3 CPOX DBH NR1I2 MS4A1
CLDN7 CPT1A ETFA MAP3K7 MEN1 CSF3 ANGPT1 MPO IL4 TCN2 VIP SSTR4 XRCC1 DNMT3B CRP IFNA2 ACTG2 CYP7A1 FBXW10B APOE ELANE IL1A MT1E EFL1 NPR3
OR2AG1 ABCG2 NHS MEFV SMARCD2 SP110 AQP4 UMPS STAT1 LTF PIK3CB HNF4A ZGLP1 AK6 SPTLC2 GAST F12 NPS RIPK1 SAA2 SLC9A3 INTS1 GNB3 CDK4 TOP2A
BTBD8 MSH3 MRAP SYCE1L STAT4 LEPR DCLRE1C TMED10 SNCA TPI1 NMS GUCA2A OXER1 SLC51B CA5A KLK11 CDKN1B TNMD AMELX NR2C2 RET INS POLG ARX KCNJ11
NDC1 CFHR1 NAP1L1 ABCB1 MME SLC35A2 IL5 HTRA2 SGSH MILR1 HAMP ODC1 COPA WASHC1 IGF1 LEP MPI IL11 TJP1 TCIRG1 FGFR4 FAAH AGA EDNRA CES2
DNAJC6 CTLA4 GPR151 FLT1 SLC25A13 UGT1A7 ECE1 TAPBP MLIP ACKR3 VPS13C IL33R CDKN1A GNS INSRR FOS ADRA1A MOS DSTN TGFB1 RNPC3 ADRA2B NHERF1 UGT1A9 NLRP12
MUC4 ARHGEF1 PODXL HLA-B SUGCT CXCR6 RAPGEF3 PRNP CEACAM1 UCHL1 STX3 GSN ST8SIA2 CDX2 IKBKE AIM2 CYP2C19 SLC9A8 SAT1 ADGRV1 MARCHF5 SCNN1A C1QA AKR1D1 CCHCR1
CRH PIK3CA CLCNKB PSMD7 CDKN2C DNASE1L3 IFNG TFF3 WDR18 RABEPK TCF3 TRMO DDT IL1RN SERPINA1 SLC39A4 CHN1 TREH VEGFA SETD1B OCA2 ATP4A ELP1 TNFRSF13B UCP2
CLDN4 OPLAH NTN5 CD274 CDAN1 KIT NR3C2 BRAF JAK3 LGALS3 UGT1A8 CRYL1 CHGA TSHR KALRN OCLN GPR39 CD3D TLR3 NOS2 UCP1 HMBS AZI2 STAT3 SAA1
MUC1 MC2R CASR CORT NCKAP1 ST8SIA4 EBNA1BP2 SLC22A1 NBN IL13 CYP2C9 AQP2 COMT LYZ RFX6 F2RL1 PIGT LIPA PID1 MPV17 HRAS SUMF2 SLC17A5 ATP8B1 CELA3B
LRRC8A ZIC3 C5 KIF1B GPR42 AQP9 SERPINE1 CLDN1 PRKAA2 ANKS1B TNFSF12-TNFSF13 ADAM17 DEFB4A CALCA SPP1 BDNF ICOS MGME1 TMEM245 CYLD FUT2 HYOU1 FBP1 GALT CAV1
CDK9 LCK PIK3R1 NRAS CYP27A1 HTR3A CPB2 TTR RNF168 TPH2 CYP19A1 CYP3A4 UGDH PCNA DEFB4B SULT2A1 TP63 GLP1R SHBG DTL KRAS SLC2A1 HP NOX1 PEA15
CES1 NAGS IL9 LRP5 IL1B SLC46A1 GSTT1 STAR SEMA3C HTR3E PRKN PMM2 NR4A3 PHKB LCT CHPT1 TLR8 MLYCD TPT1 UBE2Z ALDOB FAP TPH1 SPARC AP1S1
DDC ALB SPI1 TLK2 ADA ALG8 ALAD KTN1 FHL5 LPAR2 FOXP3 STX2 IL7R IDS SLC6A4 NAXD ABCB11 CD55 NUP42 SLC7A7 SCN9A UGT2B7 NHLRC2 SLC5A1 IL17A
IL10 SEMA3D LGR6 CARMIL2 IL22 NAA25 CFH MCM6 CD248 CYP2D6 GDNF PIK3CG GPRC6A SLC26A4 TBCA DBP PRM3 PITX1 TAC1 ARHGAP42 TRH ANO1 UBAC1 DHDDS AQP3
MVK CDA CEACAM5 RNF112 MMP9 GLA VPS13B ETHE1 POLA1 C1QL1 AQP7 NNT SI TNFSF12 WNT2B MRGPRX3 OPRM1 ARHGEF2 SLC26A2 BTD TRPV1 EPO SCNN1G HMGCS2 MTM1
EPCAM C5AR1 BGLAP BLM EGFR CFHR3 SLC19A2 LPAR3 CLDN5 PTPRC FUT1 CD19 AVP F11 BLNK EHMT1 TLR4 PCSK1 FIGNL1 CCR3 LRRK2 AQP1 SRGN CBLIF GINS1
ACSF3 DPYD MBL2 TYMP SLCO1B1 TNFRSF12A CD79A MAPK1 IL6 SCT PTPRF SRP54 UGT1A6 GUCA2B RPSA WNT1 H6PD TMEM94 BTK EMP1 CPE TEX10 TLR5 SERPINA5 PRSS57
TNF MRGPRX4 TXNRD2 CYP11B2 CDK2AP1 FZD4 UGT1A10 PTGS2 STX1A VCL SPINT2 PRKCD TP53 GFI1

Gene list: Diarrhea
A gastrointestinal system disease described as the condition of having frequent loose or liquid bowel movements. Acute diarrhea is a common cause of death in developing countries and the second most common cause of infant deaths worldwide. The loss of fluids through diarrhea can cause severe dehydration which is one cause of death in diarrhea sufferers. Along with water, sufferers also lose dangerous amounts of important salts, electrolytes, and other nutrients. There are at least four types of diarrhea: secretory diarrhea, osmotic diarrhea, motility-related diarrhea, and inflammatory diarrhea. (Human Disease Ontology, DOID_13250)
Link: https://www.disgenet.org/browser/0/1/0/C0474496
